Phenotype: Precocious puberty
Organism: Homo sapiens
Source: Human Phenotype Ontology gene annotations
The onset of secondary sexual characteristics before a normal age. Although it is difficult to define normal age ranges because of the marked variation with which puberty begins in normal children, precocious puberty can be defined as the onset of puberty before the age of 8 years in girls or 9 years in boys.
Identifier: HP:0000826
Synonyms: Early onset of puberty; Early puberty
Parent terms: is a Early onset of sexual maturation
Child terms with annotated genes: Precocious puberty in males (2); Precocious puberty with Sertoli cell tumor (1); Isosexual precocious puberty (3); Premature thelarche (18); Precocious puberty in females (5); Premature pubarche (13)

Genes with this phenotype in their diseases (159):
- SMAD4: Myhre syndrome (ORPHA:2588, occasional)
- PDE11A: Carney complex (ORPHA:1359, very rare)
- TGIF1: Septopreoptic holoprosencephaly (ORPHA:280195, frequent)
- HNRNPR: neurodevelopmental disorder with dysmorphic facies and skeletal and brain abnormalities (OMIM:620073, 2/4)
- NPAP1: Prader-Willi syndrome (OMIM:176270)
- ASXL3 (ASXL transcriptional regulator 3): Bainbridge-Ropers syndrome (OMIM:615485, 1/2)
- SIX3: Septopreoptic holoprosencephaly (ORPHA:280195, frequent)
- GTF2I: Williams syndrome (ORPHA:904, occasional)
- FEM1B: neurodevelopmental disorder with behavioral, ear, and skeletal abnormalities (OMIM:621263, 1/1)
- SLC12A5: Epilepsy of infancy with migrating focal seizures (ORPHA:293181, very rare)
- RTL1: Temple syndrome due to paternal 14q32.2 hypomethylation (ORPHA:254531, frequent); Temple syndrome due to paternal 14q32.2 microdeletion (ORPHA:254525, occasional); Temple syndrome due to maternal uniparental disomy of chromosome 14 (ORPHA:96184, very frequent)
- LETM1: Wolf-Hirschhorn syndrome (OMIM:194190)
- KRAS: linear nevus sebaceous syndrome (OMIM:163200, occasional)
- CDON: Septopreoptic holoprosencephaly (ORPHA:280195, frequent)
- VPS37D: Williams syndrome (ORPHA:904, occasional)
- GAS1: Septopreoptic holoprosencephaly (ORPHA:280195, frequent)
- CASK: Early infantile developmental and epileptic encephalopathy (ORPHA:1934, very rare)
- PNKP: Early infantile developmental and epileptic encephalopathy (ORPHA:1934, very rare)
- MC2R: Familial glucocorticoid deficiency (ORPHA:361, occasional)
- SNORD116-1: Prader-Willi syndrome (OMIM:176270)
- KDM2B: neurodevelopmental disorder with congenital cardiac defects and variable renal and ocular abnormalities (OMIM:621474, 1/1)
- RAB23: RAB23-related Carpenter syndrome (OMIM:201000)
- FGFRL1: Wolf-Hirschhorn syndrome (OMIM:194190)
- CDKL5: Early infantile developmental and epileptic encephalopathy (ORPHA:1934, very rare)
- P2RY11: Narcolepsy type 1 (ORPHA:2073, occasional)
- PLCB1: Epilepsy of infancy with migrating focal seizures (ORPHA:293181, very rare)
- NFIX: 19p13.3 microduplication syndrome (ORPHA:447980, occasional)
- RAI1: Smith-Magenis syndrome (ORPHA:819, occasional)
- HRAS: Woolly hair nevus (ORPHA:79414, very rare); linear nevus sebaceous syndrome (OMIM:163200, occasional); Phakomatosis pigmentokeratotica (ORPHA:2874, very rare)
- MIA3: odontochondrodysplasia 2 with hearing loss and diabetes (OMIM:619269, 1/4)
- GNAO1: Early infantile developmental and epileptic encephalopathy (ORPHA:1934, very rare)
- TNFSF4: Narcolepsy type 1 (ORPHA:2073, occasional)
- MSL3: Basilicata-Akhtar syndrome (OMIM:301032, 1/11)
- TONSL: SPONASTRIME dysplasia (ORPHA:93357, occasional)
- NRAS: linear nevus sebaceous syndrome (OMIM:163200, occasional)
- MRAP: Familial glucocorticoid deficiency (ORPHA:361, occasional)
- ARX: Early infantile developmental and epileptic encephalopathy (ORPHA:1934, very rare)
- RHOBTB2: Early infantile developmental and epileptic encephalopathy (ORPHA:1934, very rare)
- PPP2R5C: Houge-Janssens syndrome 4 (OMIM:621185, 2/21)
- DLL1: Septopreoptic holoprosencephaly (ORPHA:280195, frequent)
- ZIC2: Septopreoptic holoprosencephaly (ORPHA:280195, frequent)
- NR0B1: X-linked adrenal hypoplasia congenita (OMIM:300200)
- SCN1B: Early infantile developmental and epileptic encephalopathy (ORPHA:1934, very rare)
- HLA-DRB1 (major histocompatibility complex, class II, DR beta 1): Narcolepsy type 1 (ORPHA:2073, occasional)
- EXT2: seizures-scoliosis-macrocephaly syndrome (OMIM:616682, 1/4)
- DMXL2 (Dmx like 2): Early infantile developmental and epileptic encephalopathy (ORPHA:1934, very rare)
- SOX6: Tolchin-Le Caignec syndrome (OMIM:618971, 1/19)
- EPG5: neurodevelopmental disorder with parkinsonism or other movement abnormalities (OMIM:621506, 5/5)
- SNHG14: Prader-Willi syndrome (OMIM:176270)
- SRCAP: Floating-Harbor syndrome (ORPHA:2044, occasional)
- GTF2IRD2: Williams syndrome (ORPHA:904, occasional)
- KCNQ2: Epilepsy of infancy with migrating focal seizures (ORPHA:293181, very rare)
- CRIPTO: Septopreoptic holoprosencephaly (ORPHA:280195, frequent)
- PIGF: onychodystrophy, osteodystrophy, impaired intellectual development, and seizures syndrome (OMIM:619356, 1/2)
- IFNG: tuberous sclerosis 2 (OMIM:613254)
- FBXO22: Tayoun-Maawali syndrome (OMIM:621184, 1/15)
- ITPR1: aniridia-cerebellar ataxia-intellectual disability syndrome (OMIM:206700, 1/1)
- CACNA1E (calcium voltage-gated channel subunit alpha1 E): Early infantile developmental and epileptic encephalopathy (ORPHA:1934, very rare)
- NCF1: Williams syndrome (ORPHA:904, occasional)
- INSR: Donohue syndrome (OMIM:246200); Rabson-Mendenhall syndrome (OMIM:262190); Rabson-Mendenhall syndrome (ORPHA:769, occasional)
- HLA-DQB1 (major histocompatibility complex, class II, DQ beta 1): Narcolepsy type 1 (ORPHA:2073, occasional)
- GRB10: Silver-Russell syndrome due to maternal uniparental disomy of chromosome 7 (ORPHA:96182, occasional)
- PIGP: Early infantile developmental and epileptic encephalopathy (ORPHA:1934, very rare)
- MEG3: Temple syndrome due to paternal 14q32.2 hypomethylation (ORPHA:254531, frequent); Temple syndrome due to paternal 14q32.2 microdeletion (ORPHA:254525, occasional); Temple syndrome due to maternal uniparental disomy of chromosome 14 (ORPHA:96184, very frequent)
- KMT2D: Kabuki syndrome (ORPHA:2322, occasional)
- TBC1D24: Epilepsy of infancy with migrating focal seizures (ORPHA:293181, very rare)
- GTF2IRD1: Williams syndrome (ORPHA:904, occasional)
- GRIN1: Early infantile developmental and epileptic encephalopathy (ORPHA:1934, very rare)
- PWAR1: Prader-Willi syndrome (OMIM:176270)
- STAR: Familial glucocorticoid deficiency (ORPHA:361, occasional)
- KCNA1: Early infantile developmental and epileptic encephalopathy (ORPHA:1934, very rare)
- IQSEC2: Microduplication Xp11.22p11.23 syndrome (ORPHA:217377, frequent)
- MAB21L2: colobomatous microphthalmia-rhizomelic dysplasia syndrome (OMIM:615877, 1/6)
- CTBP1: Wolf-Hirschhorn syndrome (OMIM:194190)
- FREM1: BNAR syndrome (OMIM:608980, 1/2)
- TFE3: intellectual developmental disorder, X-linked, syndromic, with pigmentary mosaicism and coarse facies (OMIM:301066, 1/2)
- FLI1: Peripheral primitive neuroectodermal tumor (ORPHA:370348, very rare)
- KCNT1: Epilepsy of infancy with migrating focal seizures (ORPHA:293181, very rare)
- CNTNAP2: CNTNAP2-related developmental and epileptic encephalopathy (ORPHA:163681, occasional)
- SCN2A: Epilepsy of infancy with migrating focal seizures (ORPHA:293181, very rare); Early infantile developmental and epileptic encephalopathy (ORPHA:1934, very rare)
- NDN: Prader-Willi syndrome due to paternal deletion of 15q11q13 type 2 (ORPHA:177904, very rare); Prader-Willi syndrome due to paternal deletion of 15q11q13 type 1 (ORPHA:177901, very rare); Prader-Willi syndrome due to maternal uniparental disomy of chromosome 15 (ORPHA:98754, very rare)
- ELN: Williams syndrome (ORPHA:904, occasional)
- CYP11B1: Congenital adrenal hyperplasia due to 11-beta-hydroxylase deficiency (ORPHA:90795, frequent)
- DISP1: Septopreoptic holoprosencephaly (ORPHA:280195, frequent)
- SLC35A2 (solute carrier family 35 member A2): SLC35A2-CDG (ORPHA:356961, occasional)
- STX1A: Williams syndrome (ORPHA:904, occasional)
- TXNRD2: Familial glucocorticoid deficiency (ORPHA:361, occasional)
- TBL2: Williams syndrome (ORPHA:904, occasional)
- CTSH (cathepsin H): Narcolepsy type 1 (ORPHA:2073, occasional)
- FGF8: Septopreoptic holoprosencephaly (ORPHA:280195, frequent)
- SHH: Septopreoptic holoprosencephaly (ORPHA:280195, frequent)
- GNAS: McCune-Albright syndrome (OMIM:174800); McCune-Albright syndrome (ORPHA:562, very frequent)
- METTL27: Williams syndrome (ORPHA:904, occasional)
- NR3C1: Generalized glucocorticoid resistance syndrome (ORPHA:786, occasional)
- MKRN3: Prader-Willi syndrome (OMIM:176270)
- PLAGL1: Paternal uniparental disomy of chromosome 6 syndrome (ORPHA:96191, very frequent)
- PIGA: Epilepsy of infancy with migrating focal seizures (ORPHA:293181, very rare)
- GLI3: Pallister-Hall syndrome (ORPHA:672, occasional); Pallister-Hall syndrome (OMIM:146510)
- NEUROD2: Early infantile developmental and epileptic encephalopathy (ORPHA:1934, very rare)
- HYMAI (hydatidiform mole associated and imprinted): Paternal uniparental disomy of chromosome 6 syndrome (ORPHA:96191, very frequent)
- H6PD: cortisone reductase deficiency 1 (OMIM:604931, 1/4); Hyperandrogenism due to cortisone reductase deficiency (ORPHA:168588, occasional)
- LIMK1: Williams syndrome (ORPHA:904, occasional)
- PRKAR1A: Carney complex (ORPHA:1359, very rare)
- MKRN3-AS1: Prader-Willi syndrome (OMIM:176270)
- PIGT: Intellectual disability-seizures-hypophosphatasia-ophthalmic-skeletal anomalies syndrome (ORPHA:369837, occasional)
- FKBP6: Williams syndrome (ORPHA:904, occasional)
- PIGQ: Early infantile developmental and epileptic encephalopathy (ORPHA:1934, very rare)
- NSD2: Wolf-Hirschhorn syndrome (OMIM:194190)
- SLC32A1: Early infantile developmental and epileptic encephalopathy (ORPHA:1934, very rare)
- H4C5: Tessadori-Van Haaften neurodevelopmental syndrome 3 (OMIM:619950, 2/17)
- BUD23: Williams syndrome (ORPHA:904, occasional)
- GLI2 (GLI family zinc finger 2): Septopreoptic holoprosencephaly (ORPHA:280195, frequent)
- NODAL: Septopreoptic holoprosencephaly (ORPHA:280195, frequent)
- SLC25A22: Epilepsy of infancy with migrating focal seizures (ORPHA:293181, very rare); Early infantile developmental and epileptic encephalopathy (ORPHA:1934, very rare)
- KDM6A (lysine demethylase 6A): Kabuki syndrome (ORPHA:2322, occasional)
- ZNF365: Narcolepsy type 1 (ORPHA:2073, occasional)
- DDX3X: X-linked intellectual disability-hypotonia-movement disorder syndrome (ORPHA:457260, occasional); intellectual disability, X-linked 102 (OMIM:300958, 5/38)
- HSD11B1 (hydroxysteroid 11-beta dehydrogenase 1): Hyperandrogenism due to cortisone reductase deficiency (ORPHA:168588, occasional)
- TMEM270: Williams syndrome (ORPHA:904, occasional)
- EHMT1: Kleefstra syndrome due to a point mutation (ORPHA:261652, very rare)
- KMT2B (lysine methyltransferase 2B): Dystonia 28 (ORPHA:589618, occasional)
- SCN1A (sodium voltage-gated channel alpha subunit 1): Epilepsy of infancy with migrating focal seizures (ORPHA:293181, very rare)
- TRIM8: Early infantile developmental and epileptic encephalopathy (ORPHA:1934, very rare)
- TSC1 (TSC complex subunit 1): tuberous sclerosis 1 (OMIM:191100)
- DHCR7: Smith-Lemli-Opitz syndrome (OMIM:270400)
- NNT: glucocorticoid deficiency 4 (OMIM:614736, occasional); Familial glucocorticoid deficiency (ORPHA:361, occasional)
- LHCGR: Familial peripheral male-limited precocious puberty (ORPHA:3000, very frequent)
- LGI1: Early infantile developmental and epileptic encephalopathy (ORPHA:1934, very rare)
- CPLX1: Wolf-Hirschhorn syndrome (OMIM:194190)
- PTCH1: Septopreoptic holoprosencephaly (ORPHA:280195, frequent)
- SIM1: SIM1-related Prader-Willi-like syndrome (ORPHA:398079, occasional)
- PCNT: microcephalic osteodysplastic primordial dwarfism type II (OMIM:210720); Microcephalic osteodysplastic primordial dwarfism type II (ORPHA:2637, occasional)
- RFC2: Williams syndrome (ORPHA:904, occasional)
- HERC2 (HECT and RLD domain containing E3 ubiquitin protein ligase 2): Prader-Willi syndrome (OMIM:176270)
- PWRN1: Prader-Willi syndrome (OMIM:176270)
- DNAJC30 (DnaJ heat shock protein family (Hsp40) member C30): Williams syndrome (ORPHA:904, occasional)
- MOG: Narcolepsy type 1 (ORPHA:2073, occasional)
- OCA2 (OCA2 melanosomal transmembrane protein): Prader-Willi syndrome due to paternal deletion of 15q11q13 type 2 (ORPHA:177904, very rare); Prader-Willi syndrome due to paternal deletion of 15q11q13 type 1 (ORPHA:177901, very rare); Prader-Willi syndrome due to maternal uniparental disomy of chromosome 15 (ORPHA:98754, very rare)
- SNORD115-1: Prader-Willi syndrome (OMIM:176270)
- STIL: Septopreoptic holoprosencephaly (ORPHA:280195, frequent)
- KMT2C: Kleefstra syndrome due to a point mutation (ORPHA:261652, very rare)
- ZNF526: Dentici-Novelli neurodevelopmental syndrome (OMIM:619877, 1/5)
- LMNA (lamin A/C): Dilated cardiomyopathy-hypergonadotropic hypogonadism syndrome (ORPHA:2229, very frequent)
- DLK1: Temple syndrome due to paternal 14q32.2 hypomethylation (ORPHA:254531, frequent); Temple syndrome due to paternal 14q32.2 microdeletion (ORPHA:254525, occasional); Temple syndrome due to maternal uniparental disomy of chromosome 14 (ORPHA:96184, very frequent)
- HCRT: Narcolepsy type 1 (ORPHA:2073, occasional)
- GRM7: Early infantile developmental and epileptic encephalopathy (ORPHA:1934, very rare)
- TNRC6B: global developmental delay with speech and behavioral abnormalities (OMIM:619243, 1/17)
- SPEN: Radio-Tartaglia syndrome (OMIM:619312, 4/18)
- WHCR: Wolf-Hirschhorn syndrome (OMIM:194190)
- CLIP2: Williams syndrome (ORPHA:904, occasional)
- FOXH1: Septopreoptic holoprosencephaly (ORPHA:280195, frequent)
- SIK1: Early infantile developmental and epileptic encephalopathy (ORPHA:1934, very rare)
- PLAAT3 (phospholipase A and acyltransferase 3): lipodystrophy, familial partial, type 9 (OMIM:620683, 1/7)
- MAGEL2 (MAGE family member L2): Prader-Willi syndrome (OMIM:176270); Prader-Willi syndrome due to paternal deletion of 15q11q13 type 2 (ORPHA:177904, very rare); Prader-Willi syndrome due to paternal deletion of 15q11q13 type 1 (ORPHA:177901, very rare); 2 more
- SNRPN: Prader-Willi syndrome due to paternal deletion of 15q11q13 type 2 (ORPHA:177904, very rare); Prader-Willi syndrome due to paternal deletion of 15q11q13 type 1 (ORPHA:177901, very rare); Prader-Willi syndrome due to maternal uniparental disomy of chromosome 15 (ORPHA:98754, very rare)
- NF1: 17q11 microdeletion syndrome (ORPHA:97685, very rare)
- BAZ1B: Williams syndrome (ORPHA:904, occasional)
- TSC2: tuberous sclerosis 2 (OMIM:613254)
- EIF4H: Williams syndrome (ORPHA:904, occasional)

Further genes annotated to more specific terms (24):
AIP ALK ALMS1 BRAF CREBBP CYP17A1 CYP19A1 DYRK1A EIF5A EP300 GRIA1 HSD3B2 KISS1R LRP5 MEN1 MMP14 MMP2 PAPSS2 RAF1 SOX5 STK11 TANGO2 TP63 ZEB2
